Relations of Homo sapiens PKD1 in curated interaction databases, through Pathway Commons

PKD1 interacts with ABL1 (IntAct) [PMID 17474147]; ACTN1 (HPRD) [PMID 11113628]; AKT1 (BioGRID) [PMID 24462114]; ANXA10 (BioGRID) [PMID 34324862]; APEX1 (BioGRID) [PMID 28986522]; ATF2 (BIND) [PMID 15546613]; ATF7IP (IntAct/HPRD) [PMID 15231748]; ATG16L1 (BioGRID) [PMID 37689310]; ATP1A1 (BioGRID) [PMID 11901144]; BCAR1 (HPRD) [PMID 11113628]; C1orf54 (BioGRID) [PMID 33961781]; CDH1 (BioGRID/HPRD) [PMID 11274246, 21126580]; CFTR (BioGRID) [PMID 17110338]; COL1A1 (BioGRID) [PMID 11752017]; COL2A1 (BioGRID/HPRD) [PMID 11406351]; CTNNA1 (HPRD) [PMID 11274246]; CTNNB1 (BIND/BioGRID/HPRD) [PMID 11113628, 11274246]; DES (HPRD) [PMID 11581269]; E2F4 (BIND) [PMID 11799067, 15525513, 15782160]; ESR1 (BIND) [PMID 15345050]; FN1 (BioGRID/HPRD) [PMID 11752017]; FYN (IntAct) [PMID 17474147]; GAN (BioGRID) [PMID 26460568]; GNAI1 (BioGRID) [PMID 9792824]; GNB1 (BioGRID) [PMID 9792824].
PKD1 interacts with H3-4 (BIND) [PMID 16025112]; HDAC9 (BioGRID) [PMID 15623513, 15738054]; JADE1 (BioGRID) [PMID 23001567]; JAK2 (HPRD) [PMID 12007403]; JUN (BIND) [PMID 15546613]; JUP (HPRD) [PMID 11274246]; KRT18 (BioGRID/HPRD) [PMID 11581269]; KRT8 (HPRD) [PMID 11581269]; LGALS7 (BioGRID) [PMID 33961781]; LGALS7B (BioGRID) [PMID 33961781]; LRRK2 (IntAct) [PMID 31046837]; LTB4R2 (IntAct/BioGRID) [PMID 28298427]; MARK2 (BioGRID) [PMID 19011111]; NCF1 (BioGRID) [PMID 20856870]; NCK2 (BioGRID) [PMID 20856870]; NCOR1 (BIND) [PMID 11113628]; NPHP1 (IntAct/BioGRID) [PMID 20856870]; NUDCD2 (BioGRID) [PMID 32665550]; PIP5K1C (BioGRID) [PMID 27775029]; PKD2 (BIND/IntAct/DIP/BioGRID/HPRD) [PMID 9192675, 10097141, 11901144, 15692563, 19556541, 20168298 and 3 more]; POLR2A (BIND) [PMID 15899964]; PRKCZ (IntAct) [PMID 31980649]; PRKN (BioGRID) [PMID 35256949]; PTK2 (BIND/BioGRID/HPRD) [PMID 11113628, 27775029]; PTPRG (BioGRID) [PMID 21126580].
PKD1 interacts with PTPRS (BioGRID) [PMID 21126580]; PXN (HPRD) [PMID 11113628]; RBL2 (BIND) [PMID 15525513]; RGS7 (BioGRID/HPRD) [PMID 10339594]; RIGI (BioGRID) [PMID 32513696]; RNF123 (BioGRID) [PMID 29676528]; RUNX1 (IntAct) [PMID 35914814]; SIAH1 (BioGRID/HPRD) [PMID 15284290]; SP1 (BIND) [PMID 3040262]; SRC (BioGRID/HPRD) [PMID 11113628, 20856870]; TAF1 (BIND) [PMID 15899964, 15988478]; TFAP2A (BIND) [PMID 3040262]; TLN1 (HPRD) [PMID 11113628]; TOP3B (BioGRID) [PMID 35748872]; TRIM41 (BioGRID) [PMID 34324862]; VCL (HPRD) [PMID 11113628]; VIM (HPRD) [PMID 11581269]; VIRMA (BioGRID) [PMID 29507755]; YBX1 (BIND) [PMID 15750632]; ZEB1 (BIND) [PMID 15674322].
PKD1 is in a complex with ACTN1 (CORUM) [PMID 11113628]; BBS1 (CORUM) [PMID 24939912]; BBS4 (CORUM) [PMID 24939912]; BBS5 (CORUM) [PMID 24939912]; BCAR1 (CORUM) [PMID 11113628]; CDH1 (CORUM) [PMID 11113628, 14718571, 16038619]; CTNNB1 (CORUM) [PMID 11113628, 14718571, 16038619]; FLOT2 (CORUM) [PMID 16038619]; ITGB1 (CORUM) [PMID 16111639]; JUP (CORUM) [PMID 11113628]; NPHP1 (CORUM) [PMID 20856870]; PKD2 (IntAct) [PMID 14681455, 30093605]; PTK2 (CORUM) [PMID 11113628]; PXN (CORUM) [PMID 11113628]; RAP1A (CORUM) [PMID 16111639]; SRC (CORUM) [PMID 11113628]; TLN1 (CORUM) [PMID 11113628]; TTC8 (CORUM) [PMID 24939912]; VCL (CORUM) [PMID 11113628].